Photorhabdus temperata: curated Gene Ontology annotations
Source: UniProt-GOA
Evidence codes: ISS sequence or structural similarity

plasma membrane (cellular component, GO:0005886)
- lsrA (Autoinducer 2 import ATP-binding protein LsrA): located in, ISS
